Set: Abnormal Immune Cell Physiology MP:0001819
Species: Mus musculus
Database: Enrichr library MGI Mammalian Phenotype Level 4 2024
Set type: genes associated with a phenotype
Resource: http://www.informatics.jax.org/

Genes (12):
Il33, Fyn, Gpr65, Cgas, Jchain, Sting1, Fcer1g, Birc3, Pik3cg, Bcl10, Npy1r, Ly96
